Organism: Homo sapiens
Source: Harmonizome dataset GO Biological Process Annotations
Set type: biological process
Association: gene-biological process associations from curated gene annotations
Measurement: association by literature curation

Genes (63):
- PFAS (phosphoribosylformylglycinamidine synthase)
- DDAH2 (DDAH family member 2, ADMA-independent)
- GFPT1 (glutamine--fructose-6-phosphate transaminase 1)
- GLUD1 (glutamate dehydrogenase 1)
- GOT1 (glutamic-oxaloacetic transaminase 1)
- AMDHD1 (amidohydrolase domain containing 1)
- GAD2 (glutamate decarboxylase 2)
- GMPS (guanosine monophosphate synthase)
- GOT2 (glutamic-oxaloacetic transaminase 2)
- NOS3 (nitric oxide synthase 3)
- OTC (ornithine transcarbamylase)
- SLC1A3 (solute carrier family 1 member 3)
- DAO (D-amino acid oxidase)
- HAL (histidine ammonia-lyase)
- ASRGL1 (asparaginase and isoaspartyl peptidase 1)
- OAT (ornithine aminotransferase)
- CTPS2 (CTP synthase 2)
- MECP2 (methyl-CpG binding protein 2)
- GCLM (glutamate-cysteine ligase modifier subunit)
- CPS1 (carbamoyl-phosphate synthase 1)
- ASL (argininosuccinate lyase)
- NOXRED1 (NADP dependent oxidoreductase domain containing 1)
- AADAT (aminoadipate aminotransferase)
- CTPS1 (CTP synthase 1)
- ARG1 (arginase 1)
- GAD1 (glutamate decarboxylase 1)
- ALDH4A1 (aldehyde dehydrogenase 4 family member A1)
- DDAH1 (dimethylarginine dimethylaminohydrolase 1)
- FAH (fumarylacetoacetate hydrolase)
- ALDH5A1 (aldehyde dehydrogenase 5 family member A1)
- UROC1 (urocanate hydratase 1)
- GLS (glutaminase)
- CAD (carbamoyl-phosphate synthetase 2, aspartate transcarbamylase, and dihydroorotase)
- ART4 (ADP-ribosyltransferase 4 (inactive) (Dombrock blood group))
- ASNS (asparagine synthetase (glutamine-hydrolyzing))
- ARG2 (arginase 2)
- NOS1 (nitric oxide synthase 1)
- PRODH2 (proline dehydrogenase 2)
- AGMAT (agmatinase (putative))
- PYCR3 (pyrroline-5-carboxylate reductase 3)
- PYCR1 (pyrroline-5-carboxylate reductase 1)
- GGH (gamma-glutamyl hydrolase)
- PHGDH (phosphoglycerate dehydrogenase)
- PYCR2 (pyrroline-5-carboxylate reductase 2)
- SIRT4 (sirtuin 4)
- LGSN (lengsin, lens protein with glutamine synthetase domain)
- PRODH (proline dehydrogenase 1)
- ASNSD1 (asparagine synthetase domain containing 1)
- GLUL (glutamate-ammonia ligase)
- ALDH18A1 (aldehyde dehydrogenase 18 family member A1)
- NAGS (N-acetylglutamate synthase)
- GLS2 (glutaminase 2)
- GGT1 (gamma-glutamyltransferase 1)
- NOS2 (nitric oxide synthase 2)
- ADSS1 (adenylosuccinate synthase 1)
- GCLC (glutamate-cysteine ligase catalytic subunit)
- NIT2 (nitrilase family member 2)
- TAT (tyrosine aminotransferase)
- ASS1 (argininosuccinate synthase 1)
- GFPT2 (glutamine--fructose-6-phosphate transaminase 2)
- PPAT (phosphoribosyl pyrophosphate amidotransferase)
- GLUD2 (glutamate dehydrogenase 2)
- FTCD (formimidoyltransferase cyclodeaminase)

Set: glutamine family amino acid metabolic process
The chemical reactions and pathways involving amino acids of the glutamine family, comprising arginine, glutamate, glutamine and proline. (Gene Ontology, GO_0009064)
Link: http://amigo.geneontology.org/amigo/term/GO:0009064
